GeneRIF Biological Term Annotations
Organism: Homo sapiens
Source: Harmonizome
Statements describing functions of genes distilled from biomedical publications

glossitis: IL1B, IL6, TNF
garlic: ABCB1, IL6, NOS3
anhedonia: ANK3, ARRB2, CNR1, COMT, CREB1, DISC1
  Inability to experience pleasure activities usually found enjoyable. (Human Phenotype Ontology, HP_0012154)
mandibuloacral: BANF1, LMNA, ZMPSTE24
sgs1: BLM, EXO1, RAD51, WRN
ranitidine: SLC22A1, SLC22A2, SLC22A3
  A member of the class of furans used to treat peptic ulcer disease (PUD) and gastroesophageal reflux disease. (Chemical Entities of Biological Interest Ontology, CHEBI_8776)
bloodstasis: GSN, SLC6A2
scorpion: DRD1, KCNA3, KCNH2, KCNN3
cytisine: CHRNA4, CHRNA7, CHRNB2
  An organic heterotricyclic compound that is the toxic principle in Laburnum seeds and is found in many members of the Fabaceae (legume, pea or bean) family. An acetylcholine agonist, it is widely used throughout Eastern Europe as an aid to giving up smoking. (Chemical Entities of Biological Interest Ontology, CHEBI_4055)
mnar: ESR1, PELP1
s964: MAP3K5, YWHAQ
blind: OPN4, TBC1D20
s727: IL32, ITGB2, KDM1A, SETD7, STAT1, STAT3
cyp1: AHR, AHRR, CYP1A1, CYP1A2, CYP1B1
t263i: COL1A1, TGFB1
roxithromycin: IVL, JUN, RUNX2
thiolation: ABCB1, TRMU, URM1
scrub: HSPA4, IL17A, TLR2, TLR4
p145: ABL1, RIDA
glucosyltransferase: ACOX1, AMY1A, EEF1A1, GNPAT, UGGT2
tau1: MDC1, TP53BP1
pelizaeus: GJC2, PLP1
licofelone: ALOX5, PTGS2
creative: AVPR1A, OXTR, SERPINA1, SLC6A4
cyanide: IDO1, MMACHC, PRKN
  A pseudohalide anion that is the conjugate base of hydrogen cyanide. (Chemical Entities of Biological Interest Ontology, CHEBI_17514)
phosphothreonine: DUSP23, PELI1, PELI2, PELI3, PLK1
s144i: BCKDHA, MSH6
mir423: MIR29A, MIR34B, MIR423, MIR432, MIR499A
pf00562271: PTK2, PTK2B
spondylocostal: DLL3, HES7, LFNG, MESP2, MMAA
